# rno04330 Notch signaling pathway

Organism: Rattus norvegicus
Source: miEAA, miRWalk Pathways mature

microRNAs (1):
rno-miR-34a-5p
